# Cortical Cell Kidney Mouse

Organism: Mus musculus
Source: Enrichr library CellMarker 2024
Set type: marker genes of a cell type
Resource: http://bio-bigdata.hrbmu.edu.cn/CellMarker/

Genes (20):
- Lig1 (ligase I, DNA, ATP-dependent)
- Aprt (adenine phosphoribosyl transferase)
- Nasp (nuclear autoantigenic sperm protein (histone-binding))
- Cdca7 (cell division cycle associated 7)
- Mcm5 (minichromosome maintenance complex component 5)
- Id2 (inhibitor of DNA binding 2)
- Mest (mesoderm specific transcript)
- Ank3 (ankyrin 3, epithelial)
- Tsr1 (TSR1 20S rRNA accumulation)
- Ptn (pleiotrophin)
- Chchd10 (coiled-coil-helix-coiled-coil-helix domain containing 10)
- Slf2 (SMC5-SMC6 complex localization factor 2)
- Fibin (fin bud initiation factor homolog (zebrafish))
- Atp1b1 (ATPase, Na+/K+ transporting, beta 1 polypeptide)
- S100g (S100 calcium binding protein G)
- Tfrc (transferrin receptor)
- Dkk1 (dickkopf WNT signaling pathway inhibitor 1)
- Nsg1 (neuron specific gene family member 1)
- Pcna (proliferating cell nuclear antigen)
- KIAA1217
